Gene set: REACTOME_SCAVENGING_BY_CLASS_B_RECEPTORS
Species: Mus musculus
Database: MSigDB 2026.2.Mm, Reactome pathways
Description: Scavenging by Class B Receptors
Exact source: R-MMU-3000471

Members (8):
- Hmgb1 (high mobility group box 1)
- Apoa1 (apolipoprotein A-I)
- Apob (apolipoprotein B)
- Cd36 (CD36 molecule)
- Cd5l (CD5 antigen-like)
- Scarb1 (scavenger receptor class B, member 1)
- Prdx1 (peroxiredoxin 1)
- S100a9 (S100 calcium binding protein A9 (calgranulin B))
